Organism: Homo sapiens
Source: miEAA, NPInter precursor

microRNAs (3):
hsa-mir-6838, hsa-mir-181c, hsa-mir-107

microRNA set: BSG
